Lateral reticular nucleus
Mus musculus, Enrichr library Allen Brain Atlas

Set type: genes expressed above or below the brain average in a brain structure
Resource: http://www.brain-map.org/

Up-regulated or higher (301):
Htr6, Dpt, C2cd4a, Pms1, Mlxipl, Tmc3, Myo1f, Cyp2r1, Zp2, Rpap1, Cdcp2, Enox2, Cox16, Immp2l, Slc15a5, Pcsk4, Kdm2b, Fance, Samd3, Hapln1, Taf1d, P2ry14, Shh, Hal, Mrap2,
Cideb, Mcc, Tacr2, Sass6, C4ORF51, Vwf, Wnt10b, Evpl, Nr1h3, Rwdd4a, Hoxc4, Adcy7, Septin14, Krt4, Cnih3, Lmo2, C10ORF2, Lrriq3, Gpr108, Rpia, Phkg1, Cenpk, Ghrh, Crygs, Lama1,
Syk, Tigd4, Tek, Ccna1, Ly75, Tmprss5, Rin2, Abca7, Klrg2, Acr, Zbtb6, Dynlt2b, Eps8l3, Or10v1, Gjd2, Cspg4, Strc, Pdilt, Gba1, Prss41, Dock8, Fam169a, Aass, Il12rb1, Gdap2,
Shq1, Tbx15, Hnf4a, Ar, TAS2R1, C5ORF28, ZNF446, Cxcl16, CCT8L2, Slc24a1, Irf6, Parp16, Syt4, Wdr31, Gbe1, Bbs7, Cln8, Wdfy4, Sgcg, Or13g1, Sema4a, S100a4, Ano9, Reep6, Herc6,
Gpr183, Grin3b, Mrpl33, Lmln, Pdzd7, Zfp511, Agps, Dkk4, Sox6, Gfap, Gsc, Ccs, CALML5, Pinx1, H3c8, Tiprl, P2rx3, SI, Siah3, Rab32, Tnfrsf11b, Hand1, Vamp5, Myh13, Scfd1,
Spaca4, Lsp1, C16ORF54, Rgsl1, Odf2l, Gfi1b, Deptor, Dnmt3a, Accs, Amn, MS4A6A, Myo1a, Myo1g, Slc11a2, Pik3cg, Adamts3, Snx8, Thada, Prss42, Kctd19, Tmco5a, Fez2, Kcna7, Zfp69, Zbp1,
MAGEA11, Dbp, Fxyd3, Ptger4, Neu2, Pak2, Eif4enif1, C2ORF82, Anxa4, Wfdc2, Gls, Ccr6, Tars1, Qrich2, Hars1, Slc18a1, Asb11, Elof1, Gpha2, Zfp661, Il15ra, Mrps11, Cmtm3, Mettl14, Gp9,
Ccdc34, Khk, Hrh1, Kpna7, Ints9, C5ORF63, C10ORF128, ZNF559-ZNF177, Mat1a, Dnai7, Fars2, ZNF362, Hjv, Mia2, Prkab1, Hoxc10, Foxl1, Gpr22, Ms4a13, Sdr16c5, C3, Dbh, Ggt1, Fgf21, Gpr157,
Trim28, Popdc3, Poc1b, Abtb2, Tnni3, Mefv, TAS2R16, Mos, Ccne2, Stambpl1, Il7, C9ORF173, Sema5b, Or4c3, Slc16a6, Zmat1, Slc22a15, Tas1r1, Krt28, Tlr2, Fgfr4, Chrna10, Bace2, Rarres1, Myorg,
Pstpip1, Myc, Papln, Slc6a14, Ostf1, Nlrc3, Apobec4, Cyp1b1, Pkd1l3, Frem2, Cops9, Kremen2, Abcc6, Paqr3, Hmx1, Ceacam20, Gsdmd, E4f1, Sit1, Itgax, Slc10a5, Axin1, Erbin, Gpx7, Tas1r3,
Tmem117, Pts, Acrbp, Efcab7, Il17f, C20ORF195, Kcna10, Txnrd3, Aanat, Nudcd2, C21ORF91, Pigx, Tap1, Top2a, Gpn3, Utf1, Lsm6, Sycp3, Pcdhb2, Srms, Nrf1, Fes, Eif4b, Zfp24, Lipe,
Epgn, Cpvl, Slc44a3, Spata9, Kel, Ccl28, ZNF519, Aspg, Nfe2l2, Cd22, Dlx2, Setbp1, Scn9a, Nod2, Ptpn18, Asb9, Itgb1bp2, Arl5b, Txlng, Creb3l3, Nbeal2, Gfi1, Itgae, Nrg4, Rnf213,
Commd8

Down-regulated or lower (300):
Bgn, Clnk, Dpy19l3, Arl6ip5, Sorcs3, Ndfip1, Ndel1, Ythdf3, Rsbn1, Ccdc28a, Slc6a1, Ier3ip1, C1ORF174, Commd3, Inha, Zfp664, Cirsr, Chd3, HIST1H2BO, Usp4, Arfgap2, Atf7ip, Tfap2d, Cdk17, Hnrnpl,
Stx5a, Actb, Rpl31, Slc38a10, Dop1a, Hacl2, Nell2, Nectin2, Sash3, Pcnx1, Wtip, Retreg2, Pigs, Nlgn3, Polr3f, Flrt3, Trmt2a, Adnp2, Bex1, Epha6, Tollip, Mpv17l2, Pf4, Pisd, Itgad,
Serpinb11, Tdrkh, Lrp1, Cbx7, Arid4a, Ncdn, Oaf, Sidt2, Dnajc4, Zpld1, Itpripl2, Atp6v1b2, Fcsk, Tbc1d20, Myd88, C17ORF104, Rpgr, Cnot10, Nedd1, Slc1a3, Itgb8, Adgrl3, Rdh5, Tfap2c, Azi2,
Ddx3x, Tsku, Glg1, C17ORF98, Cul1, Nos2, Fxyd7, Slc47a1, P4hb, Slc25a18, Fbxl19, Fgfr3, Slc25a23, Kremen1, Naa35, Ywhae, Cyp11a1, Ahctf1, Mllt1, Api5, Esam, Rbm17, Atp6v0a2, St6gal1, Sspn,
Rgl1, Sh2b1, Bclaf1, Srfbp1, Il1rapl1, Katnal1, Efcab5, Eps8l2, Bcl7a, Sorl1, Arl2bp, Ppa2, Zfp207, Ncoa3, Notch4, Cxcl14, Sgms1, Cryzl1, Aldh6a1, Slc27a1, Zdhhc7, Serpine2, Rtl6, Aplp2, Kif22,
Rps3, Acox1, Mdh1, Ppp2r3a, Fxr2, Mthfr, Sap130, Lrrc4b, Rln1, Ppargc1a, Cspg5, Dynlt3, Cox7a2, Ubl4b, Hsp90b1, Rtn4, Tpsg1, Osbpl2, Zfp239, Pmvk, Cd9, Fbxl7, Fndc8, Arih2, Zbtb8a,
Clic1, Frmd4a, Vtn, Mrpl2, Mnd1, Vps52, Ubp1, Atp1b2, Acyp1, Ereg, Cpsf7, Qrfpr, Sos1, Gjb2, Ring1, Alas1, Pik3r2, Foxj2, Fyn, Ncln, Whr1, Lars1, Cilk1, C9ORF152, Ilk,
KIAA1467, Stat6, Alcam, Setdb1, Slc6a20b, Spata1, Sorbs2, Nucks1, Ifnar1, Dnm1, Rarg, Dnmt1, Ctdsp2, Thsd1, Psap, Gpx8, Ctsf, Fam110c, Dcaf13, Tpd52l1, Klhdc4, Smap2, Banp, C6ORF222, Nr2f2,
Atp6v0d1, Wrnip1, Itpr1, Armc5, Tef, Rbbp7, Arhgef5, Slc17a9, Pla2g4e, Disp2, Ero1a, Ndrg3, Ahsa1, Rdh10, Mdm4, Tbc1d13, Spcs1, Rab3a, C7ORF25, Fuca1, Gabra1, Slc16a13, Sybu, Mast3, Ctsh,
Ano1, Dtnb, Lhx9, Vldlr, Vrk1, Banf2, Zfp12, Cabin1, Prss57, Trappc9, Eef1g, Loxl3, Lrpap1, Pramel13, Macroh2a2, Acp3, Pank3, Armc1, Arhgef6, Unc93a, Macroh2a1, Eif2b1, Kcnj9, Rnf215, Tdp1,
Prpf6, Spock3, Ppp1r26, AKR1C4, Spg21, Syngr2, Eif2ak2, Aatf, Slain1, Cyc1, Cntrob, Tial1, Pcdh1, Commd7, Ccn5, Barhl2, Scgb3a2, Fbxo4, Thrap3, Vps26b, Ak1, Tubgcp5, Sult1c2, Tmem106b, Banf1,
Lipc, Eif3c, Pim1, Uggt2, Acsbg1, Aldh4a1, Tmem108, Nob1, SERPINB4, Mapk8ip1, Csf1r, Mat2b, Lamb1, Sergef, Arhgap28, Rars2, Cdc23, Hnrnpk, Kat2a, Shc2, Zbtb8b, Canx, Or51i2, Ift38, Clp1
